Gene list: PRKAG1
Organism: Homo sapiens
Source: Harmonizome dataset MSigDB Cancer Gene Co-expression Modules
Set type: co-expressed gene
Association: gene-gene associations by co-expression of genes across collections of microarray samples
Measurement: gene expression by microarray or RNA-seq
protein kinase, AMP-activated, gamma 1 non-catalytic subunit. The protein encoded by this gene is a regulatory subunit of the AMP-activated protein kinase (AMPK). AMPK is a heterotrimer consisting of an alpha catalytic subunit, and non-catalytic beta and gamma subunits. AMPK is an important energy-sensing enzyme that monitors cellular energy status. In response to cellular metabolic stresses, AMPK is activated, and thus phosphorylates and inactivates acetyl-CoA carboxylase (ACC) and beta-hydroxy beta-methylglutaryl-CoA reductase (HMGCR), key enzymes involved in regulating de novo biosynthesis of fatty acid and cholesterol. This subunit is one of the gamma regulatory subunits of AMPK. Alternatively spliced transcript variants encoding distinct isoforms have been observed. [provided by RefSeq, Jul 2008] (NCBI Entrez Gene Database, 5571)
Link: http://www.broadinstitute.org/gsea/msigdb/cards/MORF_PRKAG1

Genes (267):
PIGC, CAPZB, TAF9, PLK1, PWP1, PRDX4, HUWE1, DDB1, SNRNP200, DGCR6, SGTA, CAD, DEXI, EIF3I, NONO, PMM2, MEA1, PNMT, PDXDC1, DHPS, PLIN3, PDE6B, NIPSNAP1, ESYT1, SFSWAP,
PSG7, GSTZ1, HNRNPL, EPRS1, FUT2, ZPR1, MADD, ENTREP3, NCBP2, NUP188, CCT4, TLK2, XPO6, DTX2P1-UPK3BP1-PMS2P11, MZF1, POLR2C, NELFB, NDST1, TPR, BRD3, VAMP3, LYST, HSPA8, MPST, COX8A,
TXLNA, FCGR2B, DRAP1, PABPN1, SMAD2, YWHAQ, CSNK2A1, RAC1, DNAJC7, RPRD2, KHDRBS1, PRKCG, BPHL, ARCN1, CAPZA1, GLUD1, MAPK3, ODF1, VARS1, PRPF8, AATF, PARN, PPP1R11, NUP62, ADAM15,
TERF2IP, TTF1, TAF11, SSR1, GFUS, HADHB, YIF1A, ZZZ3, COQ9, BCAT2, HMGA2, AFG3L2, XPO7, ATXN2, NIPSNAP2, PSMD3, VPS72, AHCYL1, PKMYT1, KRT32, CTDNEP1, RING1, ST13, HNRNPH2, PSMD2,
TCEA1, CSN3, ABR, CIB1, NCOR2, TFAP4, KDM3B, AGPAT1, SEC23IP, HMGN4, ACTL6A, BRD8, ANKRD17, OTUB1, MRPL9, FANCG, GRM4, CALM2, MMS19, PHB1, TBL2, SEPTIN7, NAP1L4, SMARCD1, ALG3,
CPSF4, SEC62, RAF1, CENPI, CHD3, BMS1, RABAC1, GPER1, GNL2, GPAA1, CANX, NEFL, DPF2, BECN1, SDHA, ZNF134, SEC31A, DRG1, EHBP1, TP53BP1, RPS6KA3, SS18, ABCC1, DDX18, PSMB6,
ZNHIT3, EBP, ZNF271P, RAB1A, MPP2, AANAT, SEC61B, PARP2, RPN2, CCR9, POLR2A, P4HA1, KPNA6, RFC1, EIF2B5, MCFD2, MGAT1, ATP11B, ZNF76, TAF1, UBE3C, TOR1AIP1, HDAC1, NUDT3, SART3,
CSNK1G2, CS, UBE2A, LSM12, RTN4, DOCK3, PPP2R1A, SEC63, ALDH4A1, CSNK1D, TIAL1, EML3, SERP1, SLC25A11, AP3S1, CUL4B, TMED1, SSB, LRPPRC, INTS10, TMEM106A, CSTF3, CETN3, DIMT1, PRKAG1,
ZFTRAF1, HNRNPA2B1, PCGF1, CNOT3, COPS6, SARS1, SUMO4, MRPS18B, HACL2, PARG, MYCBP, FANCC, SMNDC1, CNP, MFN2, METAP1, B4GALT3, ILF2, BAHD1, TRIP13, TMEM94, AIP, TCOF1, AP3B1, PRKCSH,
CLTC, DRG2, RTCA, SUMO2, MARS1, SCARB1, SH2B1, WHR1, ARIH2, RPA2, FBXW11, SLC4A2, ATXN2L, RUVBL2, RENBP, DNAJC8, SRRT, LANCL1, FEV, TIMM17A, EBI3, ANXA7, ILK, MTX1, GLG1,
VGLL4, ZNF8, HLTF, CLSTN1, TOMM34, MLEC, MTA1, ATP6V1F, WAS, GOLGA3, NFRKB, HDAC2, NFYB, MRPL28, CDC25C, USP5, DAP3
